GO term: short-chain fatty acid biosynthetic process
Species: Macaca mulatta
Database: Gene Ontology annotations
Description: The chemical reactions and pathways resulting in the formation of a short-chain fatty acid. A short-chain fatty acid has an aliphatic tail containing fewer than 6 carbons.
Identifier: GO:0051790
Synonyms: short chain fatty acid biosynthesis; short chain fatty acid biosynthetic process; short-chain fatty acid anabolism; short-chain fatty acid biosynthesis; short-chain fatty acid formation; short-chain fatty acid synthesis
Parent terms: is a fatty acid biosynthetic process; is a short-chain fatty acid metabolic process
Aspect: biological process
Evidence codes: IEA electronic annotation

Genes annotated directly (1):
- OXSM (3-oxoacyl-ACP synthase, mitochondrial): involved in, IEA
